Organism: Homo sapiens
Source: RegNetwork

Targets (1):
BCL6

Regulator: MEF2B (myocyte enhancer factor 2B)
